# Golgi cis cisterna

Organism: Gallus gallus
Source: Gene Ontology annotations
Aspect: cellular component
Evidence codes: IBA biological aspect of ancestor; IEA electronic annotation

The Golgi cisterna closest to the endoplasmic reticulum; the first processing compartment through which proteins pass after export from the ER.

Genes annotated directly (5):
- GBF1 (golgi brefeldin A resistant guanine nucleotide exchange factor 1): is active in, IBA
- GOLGA2 (golgin A2): is active in, IBA
- NECAB3 (N-terminal EF-hand calcium binding protein 3): is active in, IBA | located in, IEA
- SMPD3 (sphingomyelin phosphodiesterase 3): located in, IEA
- TMEM59 (transmembrane protein 59): located in, IEA

Further genes annotated to more specific terms (3):
SLC30A7, HMP19, SLC30A5

Identifier: GO:0000137
Synonyms: Golgi apparatus cis cisterna
Parent terms: is a Golgi cisterna
Child terms with annotated genes: Golgi cis cisterna membrane (3)
